# COPII-coated vesicle budding

Organism: Homo sapiens
Source: Harmonizome dataset GO Biological Process Annotations 2023
Set type: biological process
Association: gene-biological process associations from curated gene annotations
Measurement: association by literature curation

The evagination of an endoplasmic reticulum membrane, resulting in formation of a COPII-coated vesicle. (Gene Ontology, GO_0090114)

Genes (37):
CIDEB, CSNK1D, CUL3, KLHL12, MIA3, PDCD6, PEF1, PPP6C, PREB, RAB1A, SAR1A, SEC13, SEC23A, SEC23B, SEC24A, SEC24B, SEC24C, SEC24D, SEC31A, SEC31B, SH2D2A, TBC1D20, TMED10, TMED2, TRAPPC1,
TRAPPC11, TRAPPC12, TRAPPC2, TRAPPC2B, TRAPPC2L, TRAPPC3, TRAPPC4, TRAPPC5, TRAPPC6A, TRAPPC8, VAPA, VAPB

Link: http://amigo.geneontology.org/amigo/term/GO_0090114
